Fetal hepatocyte, Liver, Intrahepatic cholangiocarcinoma
Mus musculus, CellMarker 2.0

Papers: Yap-Sox9 signaling determines hepatocyte plasticity and lineage-specific hepatocarcinogenesis. Journal of hepatology 2021 (PMID 34793870)
Tissue: Liver
Condition: Intrahepatic cholangiocarcinoma

Marker genes (2):
- Afp (alpha fetoprotein): experiment (PMID 34793870)
- Gpc3 (glypican 3): experiment (PMID 34793870)
